Organism: Homo sapiens
Source: TransmiR v3, literature

Activated microRNAs (6):
- hsa-mir-203a: PMID 26887977
- hsa-mir-141: PMID 26933170
- hsa-mir-200a: HEK-293T, ChIP, Luciferase reporter assay; feedback loop; PMID 32324317, 26887977, 26933170
- hsa-mir-429: PMID 26887977, 26933170
- hsa-mir-200c: PMID 26933170
- hsa-mir-200b: PMID 26887977, 26933170

Repressed microRNAs (1):
- hsa-mir-122: Huh-7, ChIP; PMID 28987423

Transcription factor: GRHL2 (grainyhead like transcription factor 2)
